Organism: Xenopus tropicalis
Source: Alliance of Genome Resources disease annotations
Evidence codes: IEA electronic annotation

Associated genes (1):
- hpdl (4-hydroxyphenylpyruvate dioxygenase like): implicated via orthology, IEA based on HPDL (Hsa)

Disease: hereditary spastic paraplegia 83
A hereditary spastic paraplegia characterized by progressive lower limb spasticity resulting in gait instability that has material basis in homozygous or compound heterozygous mutation in the HPDL gene on chromosome 1p34.1.
Identifier: DOID:0112346
Synonyms: spastic paraplegia 83 autosomal recessive; SPG83
Parent terms: is a autosomal recessive disease; is a hereditary spastic paraplegia
